establishment or maintenance of cell polarity
Saccharomyces cerevisiae S288C, Gene Ontology annotations

Any cellular process that results in the specification, formation or maintenance of anisotropic intracellular organization or cell growth patterns.

Identifier: GO:0007163
Parent terms: is a cellular process
Child terms with annotated genes: establishment of cell polarity (89); maintenance of cell polarity (10); establishment or maintenance of cytoskeleton polarity (24); establishment or maintenance of bipolar cell polarity (3)
Aspect: biological process
Evidence codes: IBA biological aspect of ancestor; IDA direct assay; IEA electronic annotation; IGI genetic interaction; IMP mutant phenotype

Genes annotated directly (8):
- BUD2 (GTPase-activating protein BUD2): involved in, IMP (part of invasive growth in response to glucose limitation) PMID:23783029
- CBK1 (serine/threonine protein kinase CBK1): involved in, IMP PMID:12196508; IDA PMID:25966461; IBA; IEA
- DNF1 (aminophospholipid-translocating P4-type ATPase DNF1): involved in, IGI with DNF2 PMID:15461661; IEA
- DNF2 (aminophospholipid-translocating P4-type ATPase DNF2): involved in, IGI with DNF2 PMID:15461661; IEA
- MOB2 (Mob2p): involved in, IMP PMID:12196508; IDA PMID:25966461; IEA
- RGD3 (Rgd3p): acts upstream of or within, IMP PMID:32941095
- RHO2 (Rho family GTPase RHO2): involved in, IEA
- RHO3 (Rho family GTPase RHO3): involved in, IEA

Genes annotated directly: involved in, IBA (7):
RHO5, MUB1, BIT61, TAO3, RAS2, BIT2, RAS1

Complexes and other annotated entities (1):
- CBK1-MOB2 kinase complex: involved in, IDA PMID:25966461

Further genes annotated to more specific terms (112):
- AXL2 (Axl2p)
- TPM2 (tropomyosin TPM2)
- MYO5 (myosin 5)
- STE50 (Ste50p)
- VHS2 (Vhs2p)
- STU2 (Stu2p)
- ACT1 (actin)
- BEM4 (Bem4p)
- PAN1 (actin cytoskeleton-regulatory complex protein PAN1)
- ERV14 (cornichon family protein)
- BUD7 (exomer complex subunit)
- SLM2 (phosphatidylinositol 4,5-bisphosphate-binding protein)
- AVO2 (Avo2p)
- RGD1 (GTPase-activating protein RGD1)
- AFI1 (Afi1p)
- RAX1 (Rax1p)
- PAC11 (dynein intermediate chain)
- BEM1 (phosphatidylinositol-3-phosphate-binding protein BEM1)
- STE20 (mitogen-activated protein kinase kinase kinase kinase STE20)
- BUD5 (Ras family guanine nucleotide exchange factor BUD5)
- BUD31 (U2 snRNP complex subunit BUD31)
- ATC1 (Atc1p)
- SPA2 (Spa2p)
- OSH7 (oxysterol-binding protein related protein OSH7)
- MSB4 (Rab GTPase-activating protein MSB4)
- VRP1 (Vrp1p)
- YOR300W
- ZDS2 (Zds2p)
- OSH2 (oxysterol-binding protein related protein OSH2)
- GLC7 (type 1 serine/threonine-protein phosphatase catalytic subunit GLC7)
- BUD4 (Bud4p)
- RGA2 (GTPase-activating protein RGA2)
- BUD8 (Bud8p)
- SNF1 (AMP-activated serine/threonine-protein kinase catalytic subunit SNF1)
- KEL1 (Kel1p)
- PAC1 (Pac1p)
- SPH1 (Sph1p)
- BCK1 (mitogen-activated protein kinase kinase kinase BCK1)
- BNI1 (formin BNI1)
- MSB2 (Msb2p)
- JNM1 (Jnm1p)
- NBA1 (Nba1p)
- YCK2 (serine/threonine protein kinase YCK2)
- GIC1 (Gic1p)
- DYN2 (dynein light chain)
- ZDS1 (Zds1p)
- CDC12 (septin CDC12)
- PHO85 (cyclin-dependent serine/threonine-protein kinase PHO85)
- LDB18 (Ldb18p)
- AVO1 (Avo1p)
- GIC2 (Gic2p)
- PCL2 (cyclin PCL2)
- PXL1 (Pxl1p)
- PEF1 (Pef1p)
- BUD6 (formin-mediated actin nucleation enhancer)
- RAX2 (Rax2p)
- SLM1 (phosphatidylinositol 4,5-bisphosphate-binding protein)
- SRO7 (Rab GTPase-binding protein SRO7)
- ARP10 (Arp10p)
- KIP3 (tubulin-dependent ATPase KIP3)
- GVP36 (Gvp36p)
- RGA1 (GTPase-activating protein RGA1)
- CHS5 (Chs5p)
- NIP100 (Nip100p)
- CDC24 (Rho family guanine nucleotide exchange factor CDC24)
- KEL2 (Kel2p)
- MYO3 (myosin 3)
- BUD14 (protein phosphatase regulator BUD14)
- MSB1 (Msb1p)
- BUD32 (serine/threonine protein kinase BUD32)
- SHP1 (protein phosphatase regulator SHP1)
- ROM2 (Rho family guanine nucleotide exchange factor ROM2)
- CLA4 (serine/threonine protein kinase CLA4)
- AXL1 (Axl1p)
- SWF1 (palmitoyltransferase SWF1)
- MSB3 (Rab GTPase-activating protein MSB3)
- DYN1 (dynein heavy chain)
- OSH6 (oxysterol-binding protein OSH6)
- RSR1 (Ras family GTPase RSR1)
- BUD9 (Bud9p)
- BUD26 (Dubious open reading frame; unlikely to encode a functional protein, based on available experimental and comparative sequence data; not conserved in closely related Saccharomyces species; 1% of ORF overlaps the verified gene SNU56; diploid mutant displays a weak budding pattern phenotype in a systematic assay)
- YCK1 (serine/threonine protein kinase YCK1)
- DMA1 (ubiquitin-conjugating protein DMA1)
- TSC11 (TORC2 complex subunit TSC11)
- LST8 (TOR complex subunit LST8)
- BUD25 (Bud25p)
- OSH3 (oxysterol-binding protein related protein OSH3)
- DMA2 (ubiquitin-conjugating protein DMA2)
- SHO1 (osmosensor SHO1)
- ARP1 (actin-related protein 1)
- THP1 (Thp1p)
- MLF3 (Mlf3p)
- KES1 (oxysterol-binding protein KES1)
- SLG1 (Slg1p)
- ARF3 (Arf family GTPase ARF3)
- BUD19 (Dubious open reading frame; unlikely to encode a functional protein, based on available experimental and comparative sequence data; not conserved in closely related Saccharomyces species; 88% of ORF overlaps the verified gene RPL39; diploid mutant displays a weak budding pattern phenotype in a systematic assay)
- HKR1 (Hkr1p)
- PEA2 (Pea2p)
- ROT1 (Rot1p)
- SWH1 (oxysterol-binding protein related protein SWH1)
- TOR2 (phosphatidylinositol kinase-related protein kinase TOR2)
- BUD28 (Dubious open reading frame; unlikely to encode a functional protein, based on available experimental and comparative sequence data; not conserved in closely related Saccharomyces species; 98% of ORF overlaps the verified gene RPL22A; diploid mutant displays a weak budding pattern phenotype in a systematic assay)
- BEM3 (GTPase-activating protein BEM3)
- HES1 (oxysterol-binding protein related protein HES1)
- NIS1 (Nis1p)
- BIK1 (Bik1p)
- MYO2 (myosin 2)
- DYN3 (dynein light intermediate chain)
- CDC42 (Rho family GTPase CDC42)
- PWP2 (snoRNA-binding rRNA-processing protein PWP2)
- BUD3 (Bud3p)
- RHO4 (Rho family GTPase RHO4)
